Organism: Mus musculus
Source: Gene Ontology annotations
Aspect: biological process
Evidence codes: IBA biological aspect of ancestor; IDA direct assay

Genes annotated directly (4):
- Entpd1 (ectonucleoside triphosphate diphosphohydrolase 1): involved in, IBA
- Entpd2 (ectonucleoside triphosphate diphosphohydrolase 2): involved in, IBA
- Entpd3 (ectonucleoside triphosphate diphosphohydrolase 3): acts upstream of or within, IDA PMID:15130768 | involved in, IBA
- Entpd8 (ectonucleoside triphosphate diphosphohydrolase 8): involved in, IBA

Further genes annotated to more specific terms (69):
Adpgk, Aldoa, Aldoart2, Aldob, Aldoc, Ampd3, Bcl2l13, Bpgm, Cant1, Col6a1, Eno1, Eno2, Eno3, Eno4, Enpp1, Entpd4, Entpd5, Entpd6, Entpd7, Ep300, Fabp1, Fkrp, Foxk1, Foxk2, Gale,
Galk1, Galt, Gapdh, Gapdhrt, Gapdhrt2, Gapdhs, Gck, Gpi1, Gpr87, Hk1, Hk2, Hk3, Hkdc1, Hspa12a, Khk, Lipa, Mfsd8, Mpi, Mttp, Nt5e, Nudt18, Nudt5, Nudt9, Pfkfb1, Pfkfb2,
Pfkfb3, Pfkfb4, Pfkl, Pfkm, Pfkp, Pgam1, Pgam2, Pgk1, Pgk2, Pklr, Pkm, Ran, Rasl2-9, Sirt6, Tkfc, Tpi1, Ucp2, Xpo4, Yap1

GO term: nucleoside diphosphate catabolic process
The chemical reactions and pathways resulting in the breakdown of a nucleoside diphosphate, a compound consisting of a nucleobase linked to a deoxyribose or ribose sugar esterified with diphosphate on the sugar.
Identifier: GO:0009134
Synonyms: nucleoside diphosphate breakdown; nucleoside diphosphate catabolism; nucleoside diphosphate degradation
Parent terms: is a nucleoside diphosphate metabolic process; is a nucleoside phosphate catabolic process
Child terms with annotated genes: purine nucleoside diphosphate catabolic process (66); pyrimidine nucleoside diphosphate catabolic process (4); ribonucleoside diphosphate catabolic process (73)
